Organism: Mus musculus
Source: miEAA, miRTarBase mature

microRNAs (1):
mmu-miR-122-5p

microRNA set: Hmbs
